Organism: Homo sapiens
Source: DSigDB
Evidence: text mining of abstracts

Genes named with it (8):
- DDR2 (discoidin domain receptor tyrosine kinase 2): PMID 21460310, 22024514, 20211650, 20517946, 24747042, 20419814
- RHO (rhodopsin): PMID 24568990, 21833831, 22044356, 19996825, 20463796, 24841816
- TAF8 (TATA-box binding protein associated factor 8): PMID 24621186, 22541918, 24075863, 23375740, 23026414, 21683307
- CD4 (CD4 molecule): PMID 21498155, 21833831, 21576910, 23514376, 20304745, 21225213
- POU1F1 (POU class 1 homeobox 1): PMID 24740787, 23308213, 23308213, 21075853, 21677430, 23849774
- CYREN (cell cycle regulator of NHEJ): PMID 21400833, 25021353, 23196622, 20236175, 23516318
- PTH (parathyroid hormone): PMID 22260362, 20530653, 20526720, 20819513, 20819513
- SLC20A2 (solute carrier family 20 member 2): PMID 24740787, 23308213, 23308213, 20526720, 20432454

Compound: foscarnet
